Relations of Homo sapiens LANCL1 in MSigDB transcription factor motif sets, through Pathway Commons

LANCL1 has its expression controlled by ELF2; NF1.